GO term: U2-type post-spliceosomal complex
Species: Drosophila melanogaster
Database: Gene Ontology annotations
Description: A spliceosomal complex that is formed following the second splicing event and contains the spliced product, the excised intron, and three snRNPs, U5, U2 and U6.
Identifier: GO:0071021
Synonyms: major post-spliceosomal complex
Parent terms: is a U2-type spliceosomal complex; is a post-spliceosomal complex
Aspect: cellular component
Evidence codes: IBA biological aspect of ancestor

Genes annotated directly (1):
- Prp18 (Prp18): part of, IBA
